# PA-1

Organism: Homo sapiens
Source: Harmonizome dataset GDSC Cell Line Gene Expression Profiles
Set type: cell line
Association: gene-cell line associations by differential expression of gene across cell lines
Measurement: gene expression by microarray

Human ovary ascites teratocarcinoma cell line. The line was established from cells taken from ascitic fluid. (BRENDA Tissue and Enzyme Source Ontology, BTO_0001591)

High expression (242):
ACVR2B, LIN28A, TTYH1, TRIAP1, ANOS1, REST, FZD7, ACTA1, DENND1A, HELLS, PRDM14, TFAM, ATP1A2, POU2F1, DAZL, AVEN, JADE1, CCAR2, COL2A1, RAB11FIP2, TUBB2A, CHD4, DIAPH2, CTBP2, PPP2R1B,
XKR8, AEN, EFNB3, PRPF40A, CNOT7, WWC2, SSB, ZIC3, PODXL, RPGRIP1, DDX18, RND2, HOMER1, SALL2, FST, PDCD1, SIRT4, NECTIN3, ARL5A, AASS, GREB1L, SETD3, SEMA6A, PTPRD, TCF7L2,
FBXL14, TCOF1, WLS, ZDHHC18, H1-0, CHST10, SMARCC1, PUDP, ZBTB39, YLPM1, HYMAI, EIF5B, OPRM1, RCN2, RYBP, GTPBP8, EPM2AIP1, VCL, NHLRC2, POLR1B, RPS28, G3BP1, NRIP1, RO60, GSTCD,
ARID3B, PPAT, CYP46A1, ZFYVE9, VCAN, NOP10, EIF1AX, RBM4, IGF2BP2, UBE3A, SNRNP200, PYGO1, CNOT2, BPESC1, ARC, TMF1, NEK1, PAQR3, ADGRL3, MYO9A, MYH6, TTLL4, CCL21, SACS, ZNF280B,
EPB41L5, SART3, GBX2, DTL, EI24, ZNF423, C1QB, GRIA1, R3HCC1, PLAGL1, CER1, NCOA1, TIPIN, ZNF518A, CLDN6, THUMPD1, TUG1, MAT2A, WDR48, ZNF573, WDFY3, PARD3, ACTC1, FNDC4, PDHB,
PTN, TMCC1, GMEB1, CDH20, LHX2, MFHAS1, CHD1, TNPO1, PZP, CEBPZ, GINS2, GLRX5, TAF1B, FAM53C, TNMD, GALNT1, MTMR9, SRSF4, GDPD2, ARMC6, MED13L, SETD5, FGF22, COQ2, RAC3,
SET, NUDT15, ZNHIT2, LGI1, FBXW7, PUS3, VENTXP1, SOX2, PIAS1, RBBP6, G3BP2, MAP3K4, PRAMEF5, GULP1, NUCKS1, MGC40069, SRP72, ECE2, TIAM1, ITSN1, HIC2, HMGXB4, CDH6, BBS9, LIG3,
POLDIP3, GPR17, RBM15, TARBP2, CCNI, ZNF574, LRP2, TNR, LRIG1, UBE4B, DACT1, MAPK10, EML1, WDR41, FRAT2, PBX2, CACNA1S, HACL2, USP27X, MED1, CHD9, DNAH7, BPNT1, SMC5, DPPA4,
L1TD1, APEX1, MTHFSD, UBTD1, ROR1, GYG2, NME5, PHACTR2, NES, ERC2, CD101, AMT, MATR3, MLN, NLK, WDR7, EPHA4, EPRS1, PAK1IP1, TPR, NAALADL1, SEMG1, TOE1, SMC3, AFM,
CAP2, FAM117A, IPO9, PAPPA, KPNA6, LRP6, LCMT2, SAE1, MYL7, ZNF280A, KPNB1, MTPAP, CEACAM4, CHFR, HSBP1, SUGP1, PIAS4

Low expression (130):
MTMR12 SLC25A20 JADE2 IRF1 LINC00339 MYH9 SOD2 ZNF688 SCARB1 CAT CIDEC DCAF6 MBD1 CSRP1 PARP12 MST1L DCAKD CSAD IDH3A THUMPD2 SFT2D2 DAZAP2 NEK7 NIT2 PANX1
VPS54 NSD1 OPN3 NUP42 TLE5 MCCC1 ZCWPW1 NOCT HARS2 KLF9 LPIN1 MLPH NUDT21 APOM SEC22B CWC25 AGPAT3 OXSM SSR3 CIDEB PDCD6 GMPPB MID1IP1 LETMD1 PARP8
S100A6 ANKHD1 COMMD3 SLC16A6 LDHA STARD5 ORAI3 ZFP64 BOLA1 TBC1D22A ZDHHC24 ACYP2 PPARA SDHB NDUFA10 ZNF280D ZBTB6 PLP2 TRAF6 KCNJ5 EDEM2 ULK4 ADAM10 MPC2 FAM120C
KIAA0485 PARP16 CLK3 CYP17A1 CHMP3 SEC24D ZKSCAN1 NFKBIB GSR DNAH3 RINT1 PSME1 ARF6 ANXA2P3 STAMBP AVL9 SPSB1 HAS2 TMED3 SLC1A1 GOLT1B DNASE2 NSUN3 LPGAT1 CDKN2C
CUZD1 PEX2 OR7E37P SEL1L ZFYVE21 SURF1 WASHC3 ELOVL1 COQ9 NT5C TEX15 IRAK4 ETFDH SERP1 DIO1 PRR13 TOR3A MOBP GDAP2 KMT5A ZSCAN31 OR2H2 ABCG1 GLTP IFIT3
ARPC3 SETD6 BCL2L13 H2AC17 RBX1
